Compound: trichlormethiazide
Species: Homo sapiens
Database: DSigDB
Evidence: approved drug, PubChem bioassay activity

Targets (11):
- CA1 (carbonic anhydrase 1): Ki 0.345 uM
- CA12 (carbonic anhydrase 12): Ki 0.312 uM
- CA14 (carbonic anhydrase 14): Ki 3.45 uM
- CA2 (carbonic anhydrase 2): Ki 0.091 uM
- CA4 (carbonic anhydrase 4): Ki 0.449 uM
- CA5A (carbonic anhydrase 5A): Ki 0.763 uM
- CA5B (carbonic anhydrase 5B): Ki 0.134 uM
- CA6 (carbonic anhydrase 6): Ki 2.459 uM
- CA7 (carbonic anhydrase 7): Ki 0.0079 uM
- CA9 (carbonic anhydrase 9): Ki 0.087 uM
- SLC12A3 (solute carrier family 12 member 3)
